# negative regulation of G protein-coupled receptor signaling pathway

Organism: Sus scrofa
Source: Gene Ontology annotations
Aspect: biological process
Evidence codes: IBA biological aspect of ancestor; IEA electronic annotation; ISS sequence or structural similarity

Any process that stops, prevents, or reduces the frequency, rate or extent of G protein-coupled receptor signaling pathway.

Genes annotated directly (2):
- ADRB2 (adrenoceptor beta 2): involved in, IEA; ISS
- RGS2 (regulator of G protein signaling 2): involved in, IBA; IEA

Genes annotated directly: involved in, IBA (10):
- RGS8 (regulator of G protein signaling 8)
- RGS19 (regulator of G protein signaling 19)
- RGS5 (regulator of G protein signaling 5)
- RGS4 (regulator of G protein signaling 4)
- RGS13 (regulator of G protein signaling 13)
- RGS21 (regulator of G protein signaling 21)
- RGS18 (regulator of G protein signaling 18)
- RGS16 (regulator of G protein signaling 16)
- RGS1 (regulator of G protein signaling 1)
- RGS17 (regulator of G protein signaling 17)

Genes annotated directly: involved in, IEA (8):
- GRK2 (G protein-coupled receptor kinase 2)
- GRK3 (G protein-coupled receptor kinase 3)
- RPGRIP1L (RPGRIP1 like)
- RGS14 (regulator of G protein signaling 14)
- CRY1 (cryptochrome circadian regulator 1)
- CXCL8 (C-X-C motif chemokine ligand 8)
- MGRN1 (mahogunin ring finger 1)
- DRD3 (dopamine receptor D3)

Further genes annotated to more specific terms (28):
ACKR5, ADA, ADM, AGRP, APLP1, ARR3, ARRB1, ARRB2, ASIP, ATP2B4, BECN2, CRTC3, GPRASP1, GRK1, GRK7, INPP5A, PADI2, PDE2A, PDE3A, PPP3CA, PRKCA, ROBO1, SAG, SERPINE1, SH2B3,
SLIT2, SLIT3, SNCA

Identifier: GO:0045744
Synonyms: down regulation of G-protein coupled receptor protein signaling pathway; down-regulation of G-protein coupled receptor protein signaling pathway; downregulation of G-protein coupled receptor protein signaling pathway; negative regulation of G protein coupled receptor protein signaling pathway; negative regulation of G protein coupled receptor protein signalling pathway; negative regulation of G-protein coupled receptor protein signaling pathway
Parent terms: is a regulation of G protein-coupled receptor signaling pathway; is a negative regulation of signal transduction
Regulates: negatively regulates G protein-coupled receptor signaling pathway
Child terms with annotated genes: desensitization of G protein-coupled receptor signaling pathway (9); negative regulation of opsin-mediated signaling pathway (3); negative regulation of dopamine receptor signaling pathway (1); negative regulation of adenosine receptor signaling pathway (1); negative regulation of chemokine-mediated signaling pathway (6); negative regulation of thrombin-activated receptor signaling pathway (2); negative regulation of adenylate cyclase-activating G protein-coupled receptor signaling pathway (8); negative regulation of angiotensin-activated signaling pathway (1); negative regulation of phospholipase C-activating G protein-coupled receptor signaling pathway (1); G protein-coupled receptor catabolic process (2)
